Organism: Mus musculus
Source: MSigDB 2026.2.Mm, Mammalian Phenotype Ontology

Members (22):
Acta1, Arb2a, Artn, Atxn7, Dbh, Ddc, Dst, Efemp2, Egr3, Elp1, Foxc2, Gfra2, Gfra3, Kat2a, Kif21a, Map1b, Ndufs4, Neb, Ngf, Nrtn, Ntrk1, Stambp

Gene set: MP_BLEPHAROPTOSIS
ptosis, drooping eyelids
Exact source: MP:0001344
